Organism: Mus musculus
Source: Rat Genome Database disease ontology annotations
Evidence codes: EXP inferred from experiment; IDA direct assay; IEP expression pattern; IMP mutant phenotype; ISO sequence orthology

Genes annotated directly (48):
- Kif3a (kinesin family member 3A): ISO PMID:32042332
- Prkcb (protein kinase C, beta): ISO PMID:14680365
- Chia1 (chitinase, acidic 1): ISO PMID:18685790
- Tnf (tumor necrosis factor): ISO PMID:11264025 | treatment, IEP PMID:39550922; ISO PMID:25199287
- Arpc2 (actin related protein 2/3 complex, subunit 2): ISO PMID:18685790
- Retnla (resistin like alpha): EXP from CTD PMID:15292275
- Tert (telomerase reverse transcriptase): ISO PMID:29230030
- Nos2 (nitric oxide synthase 2, inducible): IMP PMID:15205031; ISO from CTD PMID:15292275
- Il1rn (interleukin 1 receptor antagonist): susceptibility, ISO PMID:11264025 | treatment, ISO PMID:23842733
- Ccl2 (C-C motif chemokine ligand 2): ISO from CTD PMID:26163174
- Alb (albumin): ISO from CTD PMID:38403151
- Il1b (interleukin 1 beta): ISO from CTD PMID:23640035 | treatment, IEP PMID:39550922
- Egr1 (early growth response 1): ISO PMID:15033019
- Npm1 (nucleophosmin 1): ISO from CTD PMID:37399107
- Cpm (carboxypeptidase M): ISO from CTD PMID:24986923
- Lox (lysyl oxidase): ISO from CTD PMID:38403151
- Csf2 (colony stimulating factor 2 (granulocyte-macrophage)): ISO PMID:21505002
- Il17f (interleukin 17F): ISO PMID:25374205 | disease progression, ISO PMID:28481151 | treatment, IEP PMID:39550922
- Mmp13 (matrix metallopeptidase 13): ISO PMID:9614183
- Arg1 (arginase, liver): ISO from CTD PMID:15292275; ISO PMID:17365572
- Tnfrsf1a (tumor necrosis factor receptor superfamily, member 1a): IMP PMID:11208652
- Cd36 (CD36 molecule): treatment, ISO PMID:24053919
- Eln (elastin): ISO PMID:7573374
- C3 (complement component 3): ISO PMID:12096683
- Marco (macrophage receptor with collagenous structure): treatment, ISO PMID:30391304
- Jun (Jun proto-oncogene, AP-1 transcription factor subunit): ISO from CTD PMID:27621875
- Sparc (secreted acidic cysteine rich glycoprotein): ISO from CTD PMID:38403151
- Il6 (interleukin 6): treatment, IEP PMID:39550922
- Pten (phosphatase and tensin homolog): ISO from CTD PMID:27621875
- H2-Ab1 (histocompatibility 2, class II antigen A, beta 1): ISO PMID:11776400
- Aoc2 (amine oxidase copper containing 2): ISO from CTD PMID:38403151
- mt-Co2 (cytochrome c oxidase II, mitochondrial): ISO from CTD PMID:38403151
- Moxd1 (monooxygenase, DBH-like 1): ISO from CTD PMID:38403151
- Lpcat1 (lysophosphatidylcholine acyltransferase 1): IEP PMID:36099794
- Cav1 (caveolin 1, caveolae protein): ISO from CTD PMID:36053221
- Rtel1 (regulator of telomere elongation helicase 1): ISO PMID:29230030
- Hmox1 (heme oxygenase 1): IDA PMID:16858012; ISO PMID:16858012
- Fto (FTO alpha-ketoglutarate dependent dioxygenase): ISO from CTD PMID:37979906
- Pdzrn4 (PDZ domain containing RING finger 4): ISO from CTD PMID:24986923
- Tnfrsf1b (tumor necrosis factor receptor superfamily, member 1b): IMP PMID:11208652
- Ccl7 (C-C motif chemokine ligand 7): ISO PMID:21830856
- Ift88 (intraflagellar transport 88): ISO PMID:32042332
- Hnrnpa3 (heterogeneous nuclear ribonucleoprotein A3): ISO PMID:19534998
- Ahr (aryl-hydrocarbon receptor): ISO from CTD PMID:22273745
- Il2ra (interleukin 2 receptor, alpha chain): IMP PMID:21072213
- Ctla4 (cytotoxic T-lymphocyte-associated protein 4): ISO PMID:16831302
- Chit1 (chitinase 1): ISO PMID:37733997
- Il17a (interleukin 17A): IEP PMID:20421647 | treatment, IEP PMID:39550922

Shown not to apply (1):
- Il17f : no association, ISO PMID:25374205

Further genes annotated to more specific terms (1):
- Sting1 (stimulator of interferon response cGAMP interactor 1)

Disease: silicosis
A pneumoconiosis that is an inflammation and scarring of the upper lobes of the lungs causing nodular lesions resulting from inhalation of silica, quartz or slate particles.
Identifier: DOID:10325
Synonyms: pneumoconiosis due to silicates; silica pneumoconiosis; silicoses; silicotic fibrosis of lung
Parent terms: is a pneumoconiosis
Child terms with annotated genes: Silicotuberculosis (1)
